Organism: Homo sapiens
Source: miEAA, GO Annotations indirect mature

microRNAs (27):
hsa-miR-1-3p, hsa-miR-106b-5p, hsa-miR-124-3p, hsa-miR-1323, hsa-miR-15b-5p, hsa-miR-17-5p, hsa-miR-181a-5p, hsa-miR-181b-5p, hsa-miR-181c-5p, hsa-miR-181d-5p, hsa-miR-20a-5p, hsa-miR-20b-5p, hsa-miR-218-5p, hsa-miR-30a-5p, hsa-miR-30c-5p, hsa-miR-361-5p, hsa-miR-375-3p, hsa-miR-519d-3p, hsa-miR-526b-5p, hsa-miR-548o-3p, hsa-miR-5582-3p, hsa-miR-578, hsa-miR-643, hsa-miR-6869-5p, hsa-miR-93-5p,
hsa-miR-937-3p, hsa-miR-98-5p

microRNA set: coproporphyrinogen oxidase activity (GO:0004109)
